superior endocardial cushion morphogenesis
Homo sapiens, Gene Ontology annotations

The developmental process by which a superior endocardial cushion is generated and organized.

Identifier: GO:1905316
Synonyms: dorsal endocardial cushion morphogenesis
Parent terms: is a endocardial cushion morphogenesis
Aspect: biological process
Evidence codes: ISS sequence or structural similarity

Shown not to apply (1):
- TGFBR2 (transforming growth factor beta receptor 2): involved in, ISS
